Organism: Saccharomyces cerevisiae S288C
Source: Gene Ontology annotations
Aspect: molecular function
Evidence codes: IBA biological aspect of ancestor; ISS sequence or structural similarity

Genes annotated directly (1):
- HUT1: enables, IBA; ISS PMID:11284010

GO term: UDP-galactose transmembrane transporter activity
Enables the transfer of a UDP-galactose from one side of a membrane to the other. UDP-galactose is a substance composed of galactose in glycosidic linkage with uridine diphosphate.
Identifier: GO:0005459
Parent terms: is a pyrimidine nucleotide-sugar transmembrane transporter activity
